GO term: monoatomic ion channel activity
Species: Candidozyma auris
Database: Gene Ontology annotations
Description: Enables the facilitated diffusion of a monoatomic ion (by an energy-independent process) by passage through a transmembrane aqueous pore or channel without evidence for a carrier-mediated mechanism. May be either selective (it enables passage of a specific ion only) or non-selective (it enables passage of two or more ions of same charge but different size).
Identifier: GO:0005216
Parent terms: is a monoatomic ion transmembrane transporter activity; is a channel activity
Child terms with annotated genes: voltage-gated monoatomic ion channel activity (6); monoatomic anion channel activity (6); monoatomic cation channel activity (11); ligand-gated monoatomic ion channel activity (3)
Aspect: molecular function
Evidence codes: IEA electronic annotation

Genes annotated directly: enables, IEA (5):
CJI97_000405 CCH1 CJI97_005594 CJI97_003476 CJI97_001001

Further genes annotated to more specific terms (14):
- B9J08_000405
- B9J08_000473
- B9J08_000501
- B9J08_000591
- B9J08_000982
- B9J08_003664
- B9J08_005522
- CJI97_000027
- CJI97_001356
- CJI97_003582
- CJI97_003739
- CJI97_004018
- CJI97_005222
- CJI97_005432
